Organism: Mus musculus
Source: miEAA, GO Annotations indirect mature

microRNAs (9):
- mmu-miR-1264-3p
- mmu-miR-155-5p
- mmu-miR-223-3p
- mmu-miR-29b-1-5p
- mmu-miR-340-5p
- mmu-miR-3963
- mmu-miR-5101
- mmu-miR-687
- mmu-miR-9-5p

microRNA set: negative regulation of hh target transcription factor activity (GO:1990787)
